Organism: Homo sapiens
Source: Enrichr library Rare Diseases AutoRIF ARCHS4 Predictions
Set type: genes associated with a disease
Resource: https://amp.pharm.mssm.edu/geneshot/

Genes (200):
ABCB5, ABCD1, ABR, ACP5, ADAM10, ALG8, ANXA5, APOE, ARF6, ARHGAP31, ARHGAP8, ARHGEF11, ASAH1, ATP6V1B2, ATP6V1C1, BACE2, BIRC7, C10orf90, C1QC, CABLES1, CAPG, CCDC82, CCR1, CCR5, CD163,
CD44, CD63, CD68, CD84, CDH19, CDK2, CHST11, CLCN7, CPEB2, CREG1, CTNNB1, CTSA, CTSB, CTSD, CTSL, CTSZ, CYBB, CYFIP1, CYP27A1, DAB2, DCT, DSTYK, DUSP3, DYNC2H1, EDNRB,
EMILIN2, EPB41L3, EXOC3, FAM167B, FARP2, FMN1, FNIP2, FPR3, FRG2DP, FTH1, FTL, FUCA1, GAPDHS, GAS7, GBA1, GLMP, GM2A, GNS, GPAT4, GPNMB, GPR137B, GPR143, GPR161, GRN, GSTP1,
HEXA, HEXB, HMCN1, HMG20B, IFI30, INPP4B, ITPKB, KCNAB2, KCNJ5-AS1, KIAA0930, LACC1, LACTB, LAMP2, LGMN, LHFPL2, LILRB4, LYST, LZTS1, MAN2B1, MFSD12, MGAT1, MIMS1, MITF, MLANA, MMP14,
MMP17, MSC, MSR1, MTMR2, MYO5A, NAGLU, NARS2, NAV2, NPC1, NPC2, NPL, NQO1, NRP2, NT5DC3, OCA2, OSGIN1, OSTM1, P2RX7, PHACTR1, PI4K2A, PIR, PKD2L1, PLA2G7, PLAUR, PLEKHB2,
PLEKHO2, PLOD3, PLXNC1, PMEL, PMP22, PPARGC1A, PPP6R3, PSAP, PSEN2, QPCT, RAB32, RAB38, RAB7A, RAB7B, RAP2B, RGL1, RHOQ, RNF13, ROPN1, ROPN1B, RP11-1084J3.1, RP11-3K24.2, RXRG, SCPEP1, SDCBP,
SGK1, SIRPA, SLC15A3, SLC16A6, SLC18B1, SLC1A4, SLC24A5, SLC25A5, SLC35F2, SLC37A2, SLC45A2, SLC5A3, SLC5A4, SOAT1, SORT1, SOX10, SPMIP2, ST3GAL4, ST3GAL6, ST6GALNAC2, TBC1D16, TBC1D7, TDRD12, TDRD3, TEKTIP1,
TFAP2A, TIMP2, TM4SF19, TMEM33, TMEM51, TNFRSF14, TNS3, TOM1, TPCN2, TPP1, TRAK2, TREM2, TRPM1, TTC39A, TTYH3, TYR, TYRP1, UAP1L1, UBL3, UGCG, VAT1, VSIG4, WDR81, WSB2, ZFYVE26

Gene list: Ocular albinism type 1
